# L-NIL

Organism: Homo sapiens
Source: DSigDB
Evidence: PubChem bioassay activity

Targets (1):
- CYP1A2 (cytochrome P450 family 1 subfamily A member 2)
